Organism: Homo sapiens
Source: Enrichr library BioPlex 2017
Set type: proteins that physically interact with the named protein or belong to its complex
Resource: http://bioplex.hms.harvard.edu/

Genes (31):
- ABI2 (abl interactor 2)
- ADPRH (ADP-ribosylarginine hydrolase)
- ALDH3B1 (aldehyde dehydrogenase 3 family member B1)
- ANTXR1 (ANTXR cell adhesion molecule 1)
- APP (amyloid beta precursor protein)
- ARHGEF35 (Rho guanine nucleotide exchange factor 35)
- C11ORF48
- CACNG5 (calcium voltage-gated channel auxiliary subunit gamma 5)
- CASQ2 (calsequestrin 2)
- CAVIN1 (caveolae associated protein 1)
- CD2BP2 (CD2 cytoplasmic tail binding protein 2)
- DNAAF8 (dynein axonemal assembly factor 8)
- DVL3 (dishevelled segment polarity protein 3)
- FAM219A (family with sequence similarity 219 member A)
- GCHFR (GTP cyclohydrolase I feedback regulator)
- GPR156 (G protein-coupled receptor 156)
- KLHL2 (kelch like family member 2)
- MAPK14 (mitogen-activated protein kinase 14)
- MISP (mitotic spindle positioning)
- MYLK3 (myosin light chain kinase 3)
- NELL1 (neural EGFL like 1)
- NFATC1 (nuclear factor of activated T cells 1)
- PAK5 (p21 (RAC1) activated kinase 5)
- PLAC1 (placenta associated 1)
- POLR3GL (RNA polymerase III subunit GL)
- PROSER2 (proline and serine rich 2)
- RCAN3 (regulator of calcineurin 3)
- TTC29 (tetratricopeptide repeat domain 29)
- TULP3 (TUB like protein 3)
- ZNF764 (zinc finger protein 764)
- ZSCAN5A (zinc finger and SCAN domain containing 5A)

Set: OBSL1
